xenophagy (GO:0098792)
Rattus norvegicus, miEAA, GO Annotations indirect mature

microRNAs (2):
rno-miR-144-3p, rno-miR-344b-1-3p
